# Small Mandible MP:0004592

Organism: Mus musculus
Source: Enrichr library MGI Mammalian Phenotype Level 4 2024
Set type: genes associated with a phenotype
Resource: http://www.informatics.jax.org/

Genes (32):
Otx2, Pax9, Gja1, Pitx1, Csgalnact1, Pgap1, Cnbp, Zic5, Impa1, Dlx6, Wdr11, Nfic, Mmp14, Gli2, Chrd, Irf6, Fgf9, Vax1, Hapln1, Tcof1, TP63, Rspo2, Prdm16, Mnt, Ece1,
Nedd4, Ift27, Dync2i1, Foxc2, Dph1, Gata3, Grem2
